Organism: Homo sapiens
Source: Harmonizome dataset HuGE Navigator Gene-Phenotype Associations
Set type: phenotype
Association: gene-phenotype associations by automated GWAS curation
Measurement: genetic association by text-mining

Genes (194):
COCH, MMP7, CAV1, TGFBR3, ADRB1, ZNF219, MFN2, RFTN1, CDC7, FAS, DCLK1, DTWD2, ICA1, CHEK2, ZNF469, ADRB2, RASSF3, HAP1, CYP1B1, SOD1, IGF2, WDR36, SLC4A10, SPARC, MBL2,
SOD3, IRF9, DNM2, HSPA1A, MUTYH, NTM, IL6, OPTN, NEDD9, ITPR3, CDH1, GSTP1, TLR4, GALC, EDN1, MT-ND6, COL8A1, CMA1, NOS2, BCL2L2, TMTC2, CYP2D6, PTGFR, HAS2, SLCO2A1,
FBN1, ESR2, TCEAL1, OPA1, ABCA1, SNX16, EDNRB, FAR2, ERCC2, SRSF3, REN, GGA3, GSTM3, PLXDC2, FKBP4, HYAL3, MYL9, GSTT1, FOXC1, GLC1B, AFAP1, SRSF9, CDKN1A, HABP2, CAV2,
LMX1B, HLA-A, DMXL1, GLCCI1, CNTN4, ACE, ADCY4, MMP2, OLFM2, XRCC1, NRL, MT-ND1, SALL1, IL1RN, CARD10, PHF12, MMP14, RERE, MMP1, PRKAA1, LTBP3, MFN1, SLC23A2, SRBD1, AGTR1,
OXA1L, GNB2, RPGRIP1, SIX6, TBK1, SIX1, VAV2, AGT, SALL2, ATOH7, CYP46A1, GMDS, TMCO1, MMP12, OGG1, TTPA, TGM2, FKBP5, MT-ND5, VAMP5, AQP1, RPN2, NTF4, NR3C1, TAP1,
FNDC3B, APEX1, PON1, IL1B, FREM3, CDKN2B, TRPM5, GSTM1, ZP4, PON2, MYOC, IL1A, HFE, SCYL1, ASB10, CAT, CNTNAP4, OPTC, XPOT, LTBP2, COL8A2, DAD1, APOE, CDKN2A, EDNRA,
RDX, MTHFR, PAK5, MFAP2, CDKN2B-AS1, MT-ND4, C12orf56, SEC14L2, SERPINE1, TGFB1, MT-CO3, ESR1, TNFRSF1A, NOS3, MMP9, GAS7, SRSF5, ABO, VAV3, CYP11B2, CLU, CYBA, TULP3, VAMP8, ELOVL5,
TGFB2, HLA-B, NRG2, SOD2, TIMP1, PARL, HSPA1L, TP53, MT-ATP6, CYP26A1, PMM2, LOXL1, TAP2, BMP4, GPX4, AGTR2, TNF, PAFAH1B1, PAX2

Gene list: Glaucoma, Open-Angle
